Webbed neck
Homo sapiens, Human Phenotype Ontology gene annotations

Pterygium colli is a congenital skin fold that runs along the sides of the neck down to the shoulders. It involves an ectopic fibrotic facial band superficial to the trapezius muscle. Excess hair-bearing skin is also present and extends down the cervical region well beyond the normal hairline.

Identifier: HP:0000465
Synonyms: Neck webbing; Pterygium colli
Parent terms: is a Abnormal neck morphology

Genes with this phenotype in their diseases (129):
- ACTB (actin beta): Baraitser-Winter cerebrofrontofacial syndrome (ORPHA:2995, occasional)
- ACTG1 (actin gamma 1): Baraitser-winter syndrome 2 (OMIM:614583, occasional); Baraitser-Winter cerebrofrontofacial syndrome (ORPHA:2995, occasional)
- ADA2 (adenosine deaminase 2): Diamond-Blackfan anemia (ORPHA:124, occasional)
- AEBP1 (AE binding protein 1): Ehlers-Danlos syndrome, classic-like, 2 (OMIM:618000, 1/3); Classical-like Ehlers-Danlos syndrome type 2 (ORPHA:536532, occasional)
- ALDH1A2 (aldehyde dehydrogenase 1 family member A2): diaphragmatic hernia 4, with cardiovascular defects (OMIM:620025, 1/3)
- ALPK3 (alpha kinase 3): cardiomyopathy, familial hypertrophic 27 (OMIM:618052, 8/17)
- AMER1 (APC membrane recruitment protein 1): osteopathia striata with cranial sclerosis (OMIM:300373)
- ANKRD11 (ankyrin repeat domain 11): KBG syndrome (ORPHA:2332, frequent); KBG syndrome (OMIM:148050, 2/7)
- B3GAT3 (beta-1,3-glucuronyltransferase 3): Larsen-like syndrome, B3GAT3 type (OMIM:245600, 8/14)
- B3GLCT (beta 3-glucosyltransferase): Peters plus syndrome (ORPHA:709, frequent); Peters plus syndrome (OMIM:261540)
- BCOR (BCL6 corepressor): Microphthalmia, Lenz type (ORPHA:568, occasional); microphthalmia, syndromic 1 (OMIM:309800)
- BLTP1 (bridge-like lipid transfer protein family member 1): Alkuraya-Kucinskas syndrome (OMIM:617822)
- BMPER (BMP binding endothelial regulator): diaphanospondylodysostosis (OMIM:608022)
- BRAF (B-Raf proto-oncogene, serine/threonine kinase): cardiofaciocutaneous syndrome 1 (OMIM:115150, 13/19); Cardiofaciocutaneous syndrome (ORPHA:1340, frequent); Noonan syndrome with multiple lentigines (ORPHA:500, frequent); 4 more
- C2CD3 (C2 domain containing 3 centriole elongation regulator): Orofaciodigital syndrome type 14 (ORPHA:434179, frequent)
- CBL (Cbl proto-oncogene): Noonan syndrome (ORPHA:648, very frequent); CBL-related disorder (OMIM:613563)
- CDC42 (cell division cycle 42): Takenouchi-Kosaki syndrome (OMIM:616737); Takenouchi-Kosaki syndrome (ORPHA:487796, occasional)
- CHD7 (chromodomain helicase DNA binding protein 7): CHARGE syndrome (ORPHA:138, very rare); CHARGE syndrome (OMIM:214800)
- CHN1 (chimerin 1): Duane retraction syndrome (ORPHA:233, occasional)
- CHRNG (cholinergic receptor nicotinic gamma subunit): Autosomal recessive multiple pterygium syndrome (ORPHA:2990, very frequent)
- CHST3 (carbohydrate sulfotransferase 3): Larsen-like syndrome, B3GAT3 type (OMIM:245600, 8/14)
- CPLX1 (complexin 1): Wolf-Hirschhorn syndrome (OMIM:194190, occasional)
- CTBP1 (C-terminal binding protein 1): Wolf-Hirschhorn syndrome (OMIM:194190, occasional)
- DVL3 (dishevelled segment polarity protein 3): autosomal dominant Robinow syndrome 3 (OMIM:616894, 1/4)
- EFNB1 (ephrin B1): craniofrontonasal syndrome (OMIM:304110, 1/5)
- ERI1 (exoribonuclease 1): Hoxha-Aliu syndrome (OMIM:620662, 1/1)
- FANCL (FA complementation group L): Fanconi anemia complementation group L (OMIM:614083, 1/3)
- FBXO22 (F-box protein 22): Tayoun-Maawali syndrome (OMIM:621184, 2/15)
- FBXW11 (F-box and WD repeat domain containing 11): neurodevelopmental, jaw, eye, and digital syndrome (OMIM:618914, 1/7)
- FGFRL1 (fibroblast growth factor receptor like 1): Wolf-Hirschhorn syndrome (OMIM:194190, occasional)
- FILIP1 (filamin A interacting protein 1): neuromuscular disorder, congenital, with dysmorphic facies (OMIM:620775, 5/7)
- FLI1 (Fli-1 proto-oncogene, ETS transcription factor): Jacobsen syndrome (ORPHA:2308, occasional)
- FOXC2 (forkhead box C2): Lymphedema-distichiasis syndrome (ORPHA:33001, occasional); lymphedema-distichiasis syndrome (OMIM:153400, 6/43)
- GATA1 (GATA binding protein 1): Diamond-Blackfan anemia (ORPHA:124, occasional)
- GATA2 (GATA binding protein 2): deafness-lymphedema-leukemia syndrome (OMIM:614038, occasional)
- GDF3 (growth differentiation factor 3): Isolated Klippel-Feil syndrome (ORPHA:2345, very frequent)
- GDF6 (growth differentiation factor 6): Klippel-Feil syndrome 1, autosomal dominant (OMIM:118100); Isolated Klippel-Feil syndrome (ORPHA:2345, very frequent)
- GLE1 (GLE1 RNA export mediator): Lethal congenital contracture syndrome type 1 (ORPHA:1486, frequent)
- GPC3 (glypican 3): Simpson-Golabi-Behmel syndrome (ORPHA:373, frequent)
- GPC4 (glypican 4): Simpson-Golabi-Behmel syndrome (ORPHA:373, frequent)
- HEATR3 (HEAT repeat containing 3): Diamond-Blackfan anemia (ORPHA:124, occasional)
- HRAS (HRas proto-oncogene, GTPase): Costello syndrome (OMIM:218040)
- HYAL2 (hyaluronidase 2): Muggenthaler-Chowdhury-Chioza syndrome (OMIM:621063, 1/1)
- IGF1R (insulin like growth factor 1 receptor): growth delay due to insulin-like growth factor I resistance (OMIM:270450)
- KMT2A (lysine methyltransferase 2A): Wiedemann-Steiner syndrome (ORPHA:319182, occasional)
- KRAS (KRas proto-oncogene, GTPase): cardiofaciocutaneous syndrome 1 (OMIM:115150, 13/19); Cardiofaciocutaneous syndrome (ORPHA:1340, frequent); Noonan syndrome 3 (OMIM:609942, 5/9); 1 more
- LAMA5 (laminin subunit alpha 5): bent bone dysplasia syndrome 2 (OMIM:620076, 2/3)
- LETM1 (leucine zipper and EF-hand containing transmembrane protein 1): Wolf-Hirschhorn syndrome (OMIM:194190, occasional)
- LMNA (lamin A/C): Restrictive dermopathy (ORPHA:1662, occasional)
- LMX1B (LIM homeobox transcription factor 1 beta): 9q33.3q34.11 microdeletion syndrome (ORPHA:495818, occasional)
- LZTR1 (leucine zipper like post translational regulator 1): Noonan syndrome 10 (OMIM:616564, 4/7); Noonan syndrome (ORPHA:648, very frequent); Noonan syndrome 2 (OMIM:605275, 7/10)
- MAFB (MAF bZIP transcription factor B): Duane retraction syndrome (ORPHA:233, occasional)
- MAP2K1 (mitogen-activated protein kinase kinase 1): cardiofaciocutaneous syndrome 1 (OMIM:115150, 13/19); Cardiofaciocutaneous syndrome (ORPHA:1340, frequent); cardiofaciocutaneous syndrome 3 (OMIM:615279); 1 more
- MAP2K2 (mitogen-activated protein kinase kinase 2): cardiofaciocutaneous syndrome 1 (OMIM:115150, 13/19); Cardiofaciocutaneous syndrome (ORPHA:1340, frequent); Neurofibromatosis-Noonan syndrome (ORPHA:638, very frequent)
- MAP3K7 (mitogen-activated protein kinase kinase kinase 7): frontometaphyseal dysplasia 2 (OMIM:617137, occasional)
- MAPK1 (mitogen-activated protein kinase 1): Noonan syndrome 13 (OMIM:619087, 4/7)
- MEGF8 (multiple EGF like domains 8): MEGF8-related Carpenter syndrome (OMIM:614976, 1/5)
- MEOX1 (mesenchyme homeobox 1): Isolated Klippel-Feil syndrome (ORPHA:2345, very frequent)
- MKS1 (MKS transition zone complex subunit 1): Meckel syndrome, type 1 (OMIM:249000)
- MRAS (muscle RAS oncogene homolog): Noonan syndrome (ORPHA:648, very frequent)
- MSL2 (MSL complex subunit 2): Karayol-Borroto-Haghshenas neurodevelopmental syndrome (OMIM:620985, 1/3)
- MYH3 (myosin heavy chain 3): contractures, pterygia, and variable skeletal fusions syndrome 1B (OMIM:618469, 5/9); contractures, pterygia, and spondylocarpotarsal fusion syndrome 1A (OMIM:178110, 8/9); Sheldon-Hall syndrome (ORPHA:1147, very frequent); 1 more
- MYO18B (myosin XVIIIB): Klippel-Feil anomaly-myopathy-facial dysmorphism syndrome (OMIM:616549, 2/2)
- NAA10 (N-alpha-acetyltransferase 10, NatA catalytic subunit): Microphthalmia, Lenz type (ORPHA:568, occasional); microphthalmia, syndromic 1 (OMIM:309800)
- NALCN (sodium leak channel, non-selective): Sheldon-Hall syndrome (ORPHA:1147, very frequent)
- NF1 (neurofibromin 1): neurofibromatosis-Noonan syndrome (OMIM:601321, 14/22); neurofibromatosis type 1 (OMIM:162200, 1/15); 17q11 microdeletion syndrome (ORPHA:97685, very rare); 1 more
- NKX2-1 (NK2 homeobox 1): Brain-lung-thyroid syndrome (ORPHA:209905, very rare)
- NRAS (NRAS proto-oncogene, GTPase): Noonan syndrome 6 (OMIM:613224, 10/12); Noonan syndrome (ORPHA:648, very frequent)
- NSD2 (nuclear receptor binding SET domain protein 2): Wolf-Hirschhorn syndrome (OMIM:194190, occasional)
- PIEZO1 (piezo type mechanosensitive ion channel component 1 (Er blood group)): lymphatic malformation 6 (OMIM:616843)
- PIGL (phosphatidylinositol glycan anchor biosynthesis class L): CHIME syndrome (OMIM:280000)
- PIK3CA (phosphatidylinositol-4,5-bisphosphate 3-kinase catalytic subunit alpha): CLOVES syndrome (OMIM:612918, 1/6)
- PPP1CB (protein phosphatase 1 catalytic subunit beta): Noonan syndrome-like disorder with loose anagen hair (ORPHA:2701, very frequent); Noonan syndrome-like disorder with loose anagen hair 2 (OMIM:617506, 2/9)
- PTPN11 (protein tyrosine phosphatase non-receptor type 11): Noonan syndrome with multiple lentigines (ORPHA:500, frequent); Noonan syndrome (ORPHA:648, very frequent); LEOPARD syndrome 1 (OMIM:151100); 1 more
- RAF1 (Raf-1 proto-oncogene, serine/threonine kinase): LEOPARD syndrome 2 (OMIM:611554); Noonan syndrome 5 (OMIM:611553, 12/31); Noonan syndrome with multiple lentigines (ORPHA:500, frequent); 1 more
- RASA2 (RAS p21 protein activator 2): Noonan syndrome (ORPHA:648, very frequent)
- RB1 (RB transcriptional corepressor 1): Monosomy 13q14 syndrome (ORPHA:1587, occasional)
- RC3H1 (ring finger and CCCH-type domains 1): hemophagocytic lymphohistiocytosis, familial, 6 (OMIM:618998, 1/1)
- RIT1 (Ras like without CAAX 1): Noonan syndrome 8 (OMIM:615355, 17/25); Noonan syndrome (ORPHA:648, very frequent)
- RPL11 (ribosomal protein L11): Diamond-Blackfan anemia (ORPHA:124, occasional)
- RPL15 (ribosomal protein L15): Diamond-Blackfan anemia (ORPHA:124, occasional)
- RPL18 (ribosomal protein L18): Diamond-Blackfan anemia (ORPHA:124, occasional)
- RPL26 (ribosomal protein L26): Diamond-Blackfan anemia (ORPHA:124, occasional)
- RPL27 (ribosomal protein L27): Diamond-Blackfan anemia (ORPHA:124, occasional)
- RPL31 (ribosomal protein L31): Diamond-Blackfan anemia (ORPHA:124, occasional)
- RPL35 (ribosomal protein L35): Diamond-Blackfan anemia (ORPHA:124, occasional)
- RPL35A (ribosomal protein L35a): Diamond-Blackfan anemia (ORPHA:124, occasional)
- RPL5 (ribosomal protein L5): Diamond-Blackfan anemia (ORPHA:124, occasional)
- RPL8 (ribosomal protein L8): Diamond-Blackfan anemia (ORPHA:124, occasional)
- RPL9 (ribosomal protein L9): Diamond-Blackfan anemia (ORPHA:124, occasional)
- RPS10 (ribosomal protein S10): Diamond-Blackfan anemia 9 (OMIM:613308, 1/5); Diamond-Blackfan anemia (ORPHA:124, occasional)
- RPS15A (ribosomal protein S15a): Diamond-Blackfan anemia (ORPHA:124, occasional)
- RPS17 (ribosomal protein S17): Diamond-Blackfan anemia (ORPHA:124, occasional)
- RPS19 (ribosomal protein S19): Diamond-Blackfan anemia 1 (OMIM:105650); Diamond-Blackfan anemia (ORPHA:124, occasional)
- RPS20 (ribosomal protein S20): Diamond-Blackfan anemia (ORPHA:124, occasional)
- RPS24 (ribosomal protein S24): Diamond-Blackfan anemia 3 (OMIM:610629, 1/10); Diamond-Blackfan anemia (ORPHA:124, occasional)
- RPS26 (ribosomal protein S26): Diamond-Blackfan anemia (ORPHA:124, occasional)
- RPS27 (ribosomal protein S27): Diamond-Blackfan anemia (ORPHA:124, occasional)
- RPS28 (ribosomal protein S28): Diamond-Blackfan anemia (ORPHA:124, occasional)
- RPS29 (ribosomal protein S29): Diamond-Blackfan anemia (ORPHA:124, occasional)
- RPS7 (ribosomal protein S7): Diamond-Blackfan anemia (ORPHA:124, occasional)
- RRAS (RAS related): Noonan syndrome (ORPHA:648, very frequent)
- RRAS2 (RAS related 2): Noonan syndrome (ORPHA:648, very frequent)
- RYR1 (ryanodine receptor 1): King Denborough syndrome (OMIM:619542, 3/5)
- SALL4 (spalt like transcription factor 4): Duane retraction syndrome (ORPHA:233, occasional)
- SEMA3E (semaphorin 3E): CHARGE syndrome (ORPHA:138, very rare)
- SHOC2 (SHOC2 leucine rich repeat scaffold protein): Noonan syndrome-like disorder with loose anagen hair 1 (OMIM:607721, 22/38); Noonan syndrome-like disorder with loose anagen hair (ORPHA:2701, very frequent)
- SLC35A1 (solute carrier family 35 member A1): SLC35A1-congenital disorder of glycosylation (OMIM:603585)
- SLC39A13 (solute carrier family 39 member 13): Ehlers-Danlos syndrome, spondylodysplastic type, 3 (OMIM:612350, 8/8)
- SMS (spermine synthase): X-linked intellectual disability, Snyder type (ORPHA:3063, occasional); intellectual developmental disorder, X-linked, syndromic, Snyder-Robinson type (OMIM:309583, 2/2)
- SNRPB (small nuclear ribonucleoprotein polypeptides B and B1): cerebrocostomandibular syndrome (OMIM:117650, 1/16); Cerebrocostomandibular syndrome (ORPHA:1393, occasional)
- SOS1 (SOS Ras/Rac guanine nucleotide exchange factor 1): Noonan syndrome (ORPHA:648, very frequent); Noonan syndrome 4 (OMIM:610733, 15/16)
- SOS2 (SOS Ras/Rho guanine nucleotide exchange factor 2): Noonan syndrome (ORPHA:648, very frequent); Noonan syndrome 9 (OMIM:616559, 5/5)
- SPRED2 (sprouty related EVH1 domain containing 2): Noonan syndrome 14 (OMIM:619745, 4/4); Noonan syndrome (ORPHA:648, very frequent)
- SRY (sex determining region Y): 45,X/46,XY mixed gonadal dysgenesis (ORPHA:1772, occasional)
- STXBP1 (syntaxin binding protein 1): 9q33.3q34.11 microdeletion syndrome (ORPHA:495818, occasional)
- TAPT1 (transmembrane anterior posterior transformation 1): complex lethal osteochondrodysplasia (OMIM:616897)
- TASP1 (taspase 1): Suleiman-El-Hattab syndrome (OMIM:618950, 2/4)
- TBX2 (T-box transcription factor 2): vertebral anomalies and variable endocrine and T-cell dysfunction (OMIM:618223, 1/4)
- TMEM260 (transmembrane protein 260): structural heart defects and renal anomalies syndrome (OMIM:617478, 1/4)
- TMEM94 (transmembrane protein 94): intellectual developmental disorder with cardiac defects and dysmorphic facies (OMIM:618316, 1/10)
- TNNI2 (troponin I2, fast skeletal type): distal arthrogryposis type 2B1 (OMIM:601680); Sheldon-Hall syndrome (ORPHA:1147, very frequent)
- TNNT3 (troponin T3, fast skeletal type): Sheldon-Hall syndrome (ORPHA:1147, very frequent)
- TPM2 (tropomyosin 2): arthrogryposis, distal, type 1A (OMIM:108120); Sheldon-Hall syndrome (ORPHA:1147, very frequent)
- TSR2 (TSR2 ribosome maturation factor): Diamond-Blackfan anemia (ORPHA:124, occasional)
- WBP11 (WW domain binding protein 11): vertebral, cardiac, tracheoesophageal, renal, and limb defects (OMIM:619227, 1/11)
- WHCR (Wolf-Hirschhorn syndrome): Wolf-Hirschhorn syndrome (OMIM:194190, occasional)
- XYLT2 (xylosyltransferase 2): spondylo-ocular syndrome (OMIM:605822, 1/2); Spondylo-ocular syndrome (ORPHA:85194, occasional)
- ZMPSTE24 (zinc metallopeptidase STE24): Restrictive dermopathy (ORPHA:1662, occasional)

Genes in whose patients this phenotype was looked for and not seen (2):
- PTPN11 : metachondromatosis (OMIM:156250, 0/12)
- KAT6A (lysine acetyltransferase 6A): autosomal dominant intellectual disability-craniofacial anomalies-cardiac defects syndrome (OMIM:616268, 0/5)
